Organism: Homo sapiens
Source: Harmonizome dataset DISEASES Experimental Gene-Disease Association Evidence Scores
Set type: disease
Association: gene-disease associations by integrating evidence from experimental studies
Measurement: genetic association by data aggregation from genome-wide association and other genetic association studies

Genes (417):
G6PC2, MADD, HLA-DRB1, HLA-DQA1, ASCL2, RSBN1, IL2RA, SH2B3, ABO, RNLS, MICA, PCSK1, FN3KRP, NOTCH4, HK1, PRRC2A, LY6G6C, MPIG6B, BAG6, GPANK1, VWA7, ARAP1, NEU1, FTO, GCK,
HLA-C, MAEA, ERBB3, HFE, C2CD4A, TNXB, HLA-DOB, ATF6B, IKZF4, HSPA1L, ABCB11, PSMB9, WHR1, DDX39B, SKIC2, RNF5, APOM, MICB, SLC44A4, C6orf15, MUCL3, C6orf47, HECTD4, HLA-B, EHMT2,
NAA25, CLEC16A, MTMR3, HORMAD2, ADRA2A, CTLA4, HHEX, GCKR, FADS1, BCL11A, CTRB1, CTSH, PTPN2, CRY2, TMPRSS6, SNHG32, RPP21, GLIS3, RBM17, ABHD16A, MTNR1B, CETP, MUC21, LTA, APOC1,
NFKBIL1, TUBB, CENPW, AGPAT1, BLTP1, GSDMB, SLC2A2, LSM2, PPP1R11, PTPN22, BRD2, GIPR, NCR3, IER3, ABCF1, PROX1, CDKAL1, FITM2, SIRPG, FCRL3, TRIM26, HLA-DMA, PRRT1, TAP1, CD69,
ARPIN, IFIH1, PRKD2, POLR1H, GCC1, LY6G5B, PSORS1C1, LMO7, TRIM31, TRIM40, PSMB8, MEG3, TYK2, ZFAND3, LY6G6F, PRC1, PAX4, LARP6, HLA-E, HNF4A, DUSP9, OR5V1, AIF1, PPP1R18, SPC25,
PHYHIPL, THADA, NDUFAF6, TP53INP1, KCNJ11, SMARCE1, CCNQ, HLA-DPB1, IL10, IGF1, HLA-DPB2, OR2H1, SRR, JAZF1, H3C10, SPTA1, SGSM2, TH, C11orf65, RASGRP1, HLA-J, EFR3B, LOC399716, HMGA2, ATP11AUN,
SKAP2, HLA-DOA, OAS1, SPRY2, RING1, GRK5, MADCAM1, HLA-DPA1, DLL1, LAMA1, GAB3, HMG20A, CTBP1-DT, COBLL1, ANK1, CD226, CDC123, SLC30A8, PEPD, WFS1, NUPR1, ADAMTS9, COL1A2, ZMAT4, POU5F1,
APOB, SGCG, MAS1L, HNF1A, OASL, LY6G5C, KCNK16, CHCHD2P9, ST6GAL1, NPRL3, SDHAF4, C2CD4B, VPS26A, COBL, NOTCH2, H2BC15, ZNF438, ZNF311, ADCY5, TMEM163, FZD3, PSRC1, MTAP, UBASH3A, KCNQ1,
TCF7L2, PRKCQ, VPS13C, INS, SMARCAD1, SNX7, UMOD, IGF2-AS, C1QTNF6, IGF2, NOG, AHI1, DCD, SLC9B2, THSD4, PGM1, PCNX2, CXCR4, SLC39A10, TNFRSF11B, ARHGAP15, IL2, LPL, DNAH2, SEC61G,
CADPS, ZSWIM3, AP3B1, CAMTA1, DARS2, CETN3, TMEFF2, SASH1, PCNX1, HPSE2, ADAD2, FOSL2, IDE, AZIN1, SLC31A2, NALF1, COX6A1, PCBP3, NR1I3, BACH2, TSPAN8, LIPC, ZBTB20, HLA-DQA2, IGF2BP2,
SYT1, KCNK2, RPS12, STXBP6, RBM26, PPARG, SORCS2, EIF2B5, LPAR3, KIF11, RHOU, HNF1B, GALNT18, RBMS1, PDS5B, MPHOSPH6, ZNF385D, ZPBP2, BTG1, GABRG3, KCNU1, CCN4, TEDDM1, PDE1C, RBM38,
IL2RB, PALM2AKAP2, FGF4, PDE4B, AMPD3, SPATA31B1P, KCNC2, ZPLD1, PLAC9, TNP2, CACNA1D, ZBTB16, PPP2R2C, CNTN6, HFM1, ZFPM2, SNURF, TGFBR3, NTN1, GAS1, NCOA1, AKR1E2, SLCO3A1, MAP3K1, SCARB2,
ABCA1, KLHL42, CACNA1C, LIMK2, TBC1D21, VEGFA, CCBE1, ADIPOQ, HDAC9, HUNK, PRDM5, ANXA11, PTGFRN, PTH1R, ACHE, SHROOM2, TCERG1L, SYK, ZNF350, ADGRV1, CASR, TGFBR2, REEP3, CACNG2, SPECC1,
LONRF2, POM121L4P, MED13L, BPI, ARID1B, POU5F1B, DGKB, CCNJL, PDZD2, PTPDC1, SACK1B, ASS1P10, SEC23A, CDH13, EEF1E1, TMEM135, BNC2, CFB, ADAD1, PRKD1, TMEM61, SDHAF3, IGFBP3, SEC16B, IL1RAPL2,
PTPRM, PTPRD, AMY1A, AUH, SEZ6L, IL25, ALPP, VPS13A, SLC44A3, TCEAL2, STAC, SAP30L, CR2, XXYLT1, KCNA10, CHSY3, NMNAT2, CACNG3, PEX5L, SLC35B3, TRERF1, USP12, COL4A1, CAPSL, CHUK,
STK32C, PIEZO2, SLC19A3, IL7R, PRL, IL1B, CPVL, LINC00523, CDK1, ANKRD50, SI, ELMO1, CCDC33, ZNF239, MACROD2, TRAFD1, KLHL1, STUM, OR7E85P, ICA1, DLGAP2, MARCHF1, LPIN2, C8orf48, OLIG2,
ACP7, RPL6, WWOX, PLS1, CCDC92, KIAA1671, IL1A, PTPRR, ARGLU1, VAV2, TSPAN5, FOXP1, ULBP3, DSG3, ANTXR2, ZFAND6, ZNF608

Gene list: glucose metabolism disease
